CLEC16A (Homo sapiens): relations recorded in curated interaction databases

CLEC16A interacts with AAAS (BioGRID) [PMID 36538041]; AAR2 (BioGRID) [PMID 36538041]; AARS2 (BioGRID) [PMID 36538041]; ABCB10 (BioGRID) [PMID 36538041]; ABCF2 (BioGRID) [PMID 36538041]; ACACA (BioGRID) [PMID 36538041]; ACADSB (BioGRID) [PMID 36538041]; ACOT8 (BioGRID) [PMID 36538041]; ACSL3 (BioGRID) [PMID 36538041]; ACTB (BioGRID) [PMID 36538041]; ACTR1A (BioGRID) [PMID 36538041]; ACTR2 (BioGRID) [PMID 35271311, 36538041]; ACTR3 (BioGRID) [PMID 36538041]; ADPGK (BioGRID) [PMID 36538041]; AFG2A (BioGRID) [PMID 36538041]; AFG2B (BioGRID) [PMID 36538041]; AFG3L2 (BioGRID) [PMID 36538041]; AGL (BioGRID) [PMID 36538041]; AHR (BioGRID) [PMID 36538041]; AHSA1 (BioGRID) [PMID 36538041]; AK6 (BioGRID) [PMID 36538041]; AKAP8 (BioGRID) [PMID 36538041]; ALG1 (BioGRID) [PMID 36538041]; AMBRA1 (BioGRID) [PMID 36538041]; AMD1 (BioGRID) [PMID 36538041].
CLEC16A interacts with AMER1 (BioGRID) [PMID 36538041]; ANAPC1 (BioGRID) [PMID 36538041]; ANGEL1 (BioGRID) [PMID 36538041]; ANKRD27 (BioGRID) [PMID 36538041]; ANKRD28 (BioGRID) [PMID 36538041]; ANKRD52 (BioGRID) [PMID 36538041]; APBB1 (BioGRID) [PMID 36538041]; APEX1 (BioGRID) [PMID 28986522]; ARAF (BioGRID) [PMID 36538041]; ARCN1 (BioGRID) [PMID 36538041]; ARHGAP21 (BioGRID) [PMID 36538041]; ARL1 (BioGRID) [PMID 36538041]; ARMCX3 (BioGRID) [PMID 36538041]; ARPC2 (BioGRID) [PMID 35271311]; ARPC3 (BioGRID) [PMID 35271311]; ASCC1 (BioGRID) [PMID 36538041]; ATAD1 (BioGRID) [PMID 36538041]; ATG2B (BioGRID) [PMID 36538041]; ATL3 (BioGRID) [PMID 36538041]; ATP5F1C (BioGRID) [PMID 36538041]; ATP5ME (BioGRID) [PMID 36538041]; ATP5MK (BioGRID) [PMID 36538041]; ATP6V1H (BioGRID) [PMID 36538041]; AUP1 (BioGRID) [PMID 36538041]; AURKB (BioGRID) [PMID 36538041].
CLEC16A interacts with B3GALT6 (BioGRID) [PMID 36538041]; BBS7 (BioGRID) [PMID 36538041]; BCR (BioGRID) [PMID 36538041]; BCS1L (BioGRID) [PMID 36538041]; BLTP3B (BioGRID) [PMID 36538041]; BRAT1 (BioGRID) [PMID 36538041]; BRCA2 (BioGRID) [PMID 36538041]; C17orf75 (BioGRID) [PMID 36538041]; C1QBP (BioGRID) [PMID 36538041]; C3orf38 (BioGRID) [PMID 36538041]; CAMK2B (BioGRID) [PMID 36538041]; CAMK2D (BioGRID) [PMID 36538041]; CAMK2G (BioGRID) [PMID 36538041]; CAND1 (BioGRID) [PMID 36538041]; CAND2 (BioGRID) [PMID 36538041]; CAPNS1 (BioGRID) [PMID 36538041]; CAPRIN1 (BioGRID) [PMID 36538041]; CBS (BioGRID) [PMID 36538041]; CCDC47 (BioGRID) [PMID 36538041]; CCP110 (BioGRID) [PMID 36538041]; CDC42EP1 (BioGRID) [PMID 36538041]; CDC7 (BioGRID) [PMID 36538041]; CDC73 (BioGRID) [PMID 36538041]; CDIPT (BioGRID) [PMID 36538041]; CDK4 (BioGRID) [PMID 36538041].
CLEC16A interacts with CDK5RAP1 (BioGRID) [PMID 36538041]; CDKN2A (BioGRID) [PMID 36538041]; CEP170 (BioGRID) [PMID 36538041]; CEPT1 (BioGRID) [PMID 36538041]; CHD1L (BioGRID) [PMID 36538041]; CIAO1 (BioGRID) [PMID 36538041]; CIP2A (BioGRID) [PMID 36538041]; CISD1 (BioGRID) [PMID 36538041]; CNIH4 (BioGRID) [PMID 36538041]; CNKSR3 (BioGRID) [PMID 36538041]; CNP (BioGRID) [PMID 36538041]; COA3 (BioGRID) [PMID 36538041]; COCH (BioGRID) [PMID 36538041]; COG1 (BioGRID) [PMID 36538041]; COG2 (BioGRID) [PMID 36538041]; COPB1 (BioGRID) [PMID 36538041]; COPB2 (BioGRID) [PMID 36538041]; COPE (BioGRID) [PMID 36538041]; COPZ1 (BioGRID) [PMID 36538041]; COQ5 (BioGRID) [PMID 36538041]; COQ8A (BioGRID) [PMID 36538041]; COQ8B (BioGRID) [PMID 36538041]; COX11 (BioGRID) [PMID 36538041]; COX15 (BioGRID) [PMID 36538041]; COX5B (BioGRID) [PMID 36538041].
CLEC16A interacts with CPSF1 (BioGRID) [PMID 36538041]; CTNND1 (BioGRID) [PMID 36538041]; CTSB (BioGRID) [PMID 36538041]; CUL4A (BioGRID) [PMID 36538041]; CUL4B (BioGRID) [PMID 36538041]; DARS2 (BioGRID) [PMID 36538041]; DCAF10 (BioGRID) [PMID 36538041]; DCAF5 (BioGRID) [PMID 36538041]; DCAF7 (BioGRID) [PMID 36538041]; DCAF8 (BioGRID) [PMID 36538041]; DCP1A (BioGRID) [PMID 36538041]; DDX19A (BioGRID) [PMID 36538041]; DDX19B (BioGRID) [PMID 36538041]; DDX23 (BioGRID) [PMID 36538041]; DDX54 (BioGRID) [PMID 36538041]; DHCR24 (BioGRID) [PMID 36538041]; DHFR (BioGRID) [PMID 36538041]; DHRS7B (BioGRID) [PMID 36538041]; DHX16 (BioGRID) [PMID 36538041]; DHX32 (BioGRID) [PMID 36538041]; DHX36 (BioGRID) [PMID 36538041]; DIS3 (BioGRID) [PMID 36538041]; DISC1 (BioGRID) [PMID 36538041]; DMAC2 (BioGRID) [PMID 36538041]; DNA2 (BioGRID) [PMID 36538041].
CLEC16A interacts with DNAAF5 (BioGRID) [PMID 36538041]; DNAJA3 (BioGRID) [PMID 36538041]; DNAJB11 (BioGRID) [PMID 36538041]; DNAJB12 (BioGRID) [PMID 36538041]; DNAJB6 (BioGRID) [PMID 36538041]; DNAJC10 (BioGRID) [PMID 36538041]; DNAJC11 (BioGRID) [PMID 36538041]; DNAJC13 (BioGRID) [PMID 36538041]; DNAJC16 (BioGRID) [PMID 36538041]; DNAJC30 (BioGRID) [PMID 36538041]; DNAJC7 (BioGRID) [PMID 36538041]; DNM2 (BioGRID) [PMID 36538041]; DPP9 (BioGRID) [PMID 36538041]; DSG2 (BioGRID) [PMID 36538041]; DTWD2 (BioGRID) [PMID 36538041]; DYNC1LI2 (BioGRID) [PMID 28718761]; DYNC2H1 (BioGRID) [PMID 36538041]; DYRK1A (BioGRID) [PMID 36538041]; DYRK1B (BioGRID) [PMID 36538041]; EARS2 (BioGRID) [PMID 36538041]; ECEL1 (BioGRID) [PMID 36538041]; EIF3F (BioGRID) [PMID 36538041]; ELP1 (BioGRID) [PMID 36538041]; EMC1 (BioGRID) [PMID 36538041]; ENTR1 (BioGRID) [PMID 36538041].
CLEC16A interacts with ENY2 (BioGRID) [PMID 36538041]; ERAL1 (BioGRID) [PMID 36538041]; ERCC2 (BioGRID) [PMID 36538041]; ERLIN1 (BioGRID) [PMID 36538041]; ESYT2 (BioGRID) [PMID 36538041]; ETFB (BioGRID) [PMID 36538041]; EXOC2 (BioGRID) [PMID 36538041]; EXOC5 (BioGRID) [PMID 36538041]; EXOC6 (BioGRID) [PMID 36538041]; EXOC7 (BioGRID) [PMID 36538041]; EXOSC4 (BioGRID) [PMID 36538041]; FAF2 (BioGRID) [PMID 36538041]; FAM83H (BioGRID) [PMID 36538041]; FAM91A1 (BioGRID) [PMID 36538041]; FANCD2 (BioGRID) [PMID 36538041]; FANCI (BioGRID) [PMID 36538041]; FASTKD2 (BioGRID) [PMID 36538041]; FBXL12 (BioGRID) [PMID 36538041]; FCSK (BioGRID) [PMID 36538041]; FHIP1A (IntAct) [PMID 34882091]; FHIP2A (IntAct) [PMID 34882091]; FKBP8 (BioGRID) [PMID 36538041]; FPGS (BioGRID) [PMID 36538041]; FTSJ1 (BioGRID) [PMID 36538041]; FXR2 (BioGRID) [PMID 36538041].
CLEC16A interacts with GAK (BioGRID) [PMID 36538041]; GALK1 (BioGRID) [PMID 36538041]; GATD1 (BioGRID) [PMID 36538041]; GCAT (BioGRID) [PMID 36538041]; GCDH (BioGRID) [PMID 36538041]; GEMIN8 (BioGRID) [PMID 36538041]; GGCX (BioGRID) [PMID 36538041]; GLA (BioGRID) [PMID 36538041]; GLMN (BioGRID) [PMID 36538041]; GLUD1 (BioGRID) [PMID 36538041]; GLUD2 (BioGRID) [PMID 36538041]; GMPPA (BioGRID) [PMID 36538041]; GMPPB (BioGRID) [PMID 36538041]; GNB1 (BioGRID) [PMID 36538041]; GNB2 (BioGRID) [PMID 36538041]; GNL3L (BioGRID) [PMID 36538041]; GPN1 (BioGRID) [PMID 36538041]; GPN3 (BioGRID) [PMID 36538041]; GTF2A2 (BioGRID) [PMID 36538041]; GTF3C4 (BioGRID) [PMID 36538041]; GTPBP3 (BioGRID) [PMID 36538041]; HAT1 (BioGRID) [PMID 36538041]; HAUS8 (BioGRID) [PMID 36538041]; HDAC3 (BioGRID) [PMID 36538041]; HDAC6 (BioGRID) [PMID 36538041].
CLEC16A interacts with HDHD5 (BioGRID) [PMID 36538041]; HEATR1 (BioGRID) [PMID 36538041]; HERC2 (BioGRID) [PMID 36538041]; HIGD2A (BioGRID) [PMID 36538041]; HIP1R (BioGRID) [PMID 36538041]; HK2 (BioGRID) [PMID 36538041]; HLA-A (BioGRID) [PMID 36538041]; HLA-C (BioGRID) [PMID 36538041]; HLTF (BioGRID) [PMID 36538041]; HM13 (BioGRID) [PMID 36538041]; HNRNPH3 (BioGRID) [PMID 36538041]; HNRNPL (BioGRID) [PMID 28611215]; HOOK1 (BioGRID) [PMID 36538041]; HPS6 (BioGRID) [PMID 36538041]; HSDL1 (BioGRID) [PMID 36538041]; HSPA4L (BioGRID) [PMID 36538041]; HSPBP1 (BioGRID) [PMID 36538041]; HUWE1 (BioGRID) [PMID 36538041]; IARS2 (BioGRID) [PMID 36538041]; IDH2 (BioGRID) [PMID 36538041]; IDH3A (BioGRID) [PMID 36538041]; IDH3G (BioGRID) [PMID 36538041]; IFT56 (BioGRID) [PMID 36538041]; IGBP1 (BioGRID) [PMID 36538041]; ILVBL (BioGRID) [PMID 36538041].
CLEC16A interacts with IMPDH2 (BioGRID) [PMID 36538041]; INTS9 (BioGRID) [PMID 36538041]; IPO11 (BioGRID) [PMID 36538041]; IPO4 (BioGRID) [PMID 36538041]; IPO8 (BioGRID) [PMID 36538041]; IQGAP2 (BioGRID) [PMID 36538041]; IQGAP3 (BioGRID) [PMID 36538041]; IQSEC1 (BioGRID) [PMID 36538041]; IRAK1 (BioGRID) [PMID 36538041]; ISYNA1 (BioGRID) [PMID 36538041]; ITGA4 (BioGRID) [PMID 22623428]; ITM2C (BioGRID) [PMID 36538041]; KBTBD6 (BioGRID) [PMID 36538041]; KEAP1 (BioGRID) [PMID 36538041]; KIAA1671 (BioGRID) [PMID 36538041]; KIDINS220 (BioGRID) [PMID 36538041]; KIF2A (BioGRID) [PMID 36538041]; KIF7 (BioGRID) [PMID 36538041]; KPNA1 (BioGRID) [PMID 36538041]; KPNA3 (BioGRID) [PMID 36538041]; KPNA5 (BioGRID) [PMID 36538041]; KPNA6 (BioGRID) [PMID 36538041]; L2HGDH (BioGRID) [PMID 36538041]; LAGE3 (BioGRID) [PMID 36538041]; LAMTOR4 (BioGRID) [PMID 36538041].
CLEC16A interacts with LARP4B (BioGRID) [PMID 36538041]; LMAN2 (BioGRID) [PMID 36538041]; LMF2 (BioGRID) [PMID 36538041]; LRPPRC (BioGRID) [PMID 36538041]; LRRC41 (BioGRID) [PMID 36538041]; LZTS2 (BioGRID) [PMID 36538041]; MAGED1 (BioGRID) [PMID 36538041]; MAGED4 (BioGRID) [PMID 36538041]; MAGED4B (BioGRID) [PMID 36538041]; MAP1S (BioGRID) [PMID 36538041]; MAP2K3 (BioGRID) [PMID 36538041]; MAP2K7 (BioGRID) [PMID 36538041]; MAP3K6 (BioGRID) [PMID 36538041]; MAP7D1 (BioGRID) [PMID 36538041]; MAPKAP1 (BioGRID) [PMID 36538041]; MARCHF7 (BioGRID) [PMID 36538041]; MCCC2 (BioGRID) [PMID 36538041]; MCM4 (BioGRID) [PMID 36538041]; MCM6 (BioGRID) [PMID 36538041]; MCMBP (BioGRID) [PMID 36538041]; MCU (BioGRID) [PMID 36538041]; MDN1 (BioGRID) [PMID 36538041]; METTL13 (BioGRID) [PMID 36538041]; MFAP4 (BioGRID) [PMID 33961781]; MGRN1 (BioGRID) [PMID 36538041].
CLEC16A interacts with MICOS13 (BioGRID) [PMID 36538041]; MKKS (BioGRID) [PMID 36538041]; MLF2 (BioGRID) [PMID 36538041]; MMGT1 (BioGRID) [PMID 36538041]; MOGS (BioGRID) [PMID 36538041]; MON2 (BioGRID) [PMID 36538041]; MRPL10 (BioGRID) [PMID 36538041]; MRPL37 (BioGRID) [PMID 36538041]; MRPS34 (BioGRID) [PMID 36538041]; MSH6 (BioGRID) [PMID 36538041]; MSI1 (BioGRID) [PMID 36538041]; MT-CO3 (BioGRID) [PMID 36538041]; MTARC1 (BioGRID) [PMID 36538041]; MTARC2 (BioGRID) [PMID 36538041]; MTFR1L (BioGRID) [PMID 36538041]; MTG2 (BioGRID) [PMID 36538041]; MTHFD1L (BioGRID) [PMID 36538041]; MTHFD2 (BioGRID) [PMID 36538041]; MTO1 (BioGRID) [PMID 36538041]; MTOR (BioGRID) [PMID 36538041]; MTPAP (BioGRID) [PMID 36538041]; MTR (BioGRID) [PMID 36538041]; MYCBP2 (BioGRID) [PMID 36538041]; MYO19 (BioGRID) [PMID 36538041]; MYO1B (BioGRID) [PMID 36538041].
CLEC16A interacts with MYO1C (BioGRID) [PMID 36538041]; NAP1L4 (BioGRID) [PMID 36538041]; NCAPD2 (BioGRID) [PMID 36538041]; NCAPD3 (BioGRID) [PMID 36538041]; NCAPH2 (BioGRID) [PMID 36538041]; NCLN (BioGRID) [PMID 36538041]; NDUFA11 (BioGRID) [PMID 36538041]; NDUFA12 (BioGRID) [PMID 36538041]; NDUFA4 (BioGRID) [PMID 36538041]; NDUFA5 (BioGRID) [PMID 36538041]; NDUFAF3 (BioGRID) [PMID 36538041]; NDUFAF4 (BioGRID) [PMID 36538041]; NDUFS2 (BioGRID) [PMID 36538041]; NDUFS8 (BioGRID) [PMID 36538041]; NFATC1 (BioGRID) [PMID 36538041]; NKIRAS2 (BioGRID) [PMID 36538041]; NLRX1 (BioGRID) [PMID 36538041]; NME1 (BioGRID) [PMID 36538041]; NME2 (BioGRID) [PMID 36538041]; NME2P1 (BioGRID) [PMID 36538041]; NOM1 (BioGRID) [PMID 36538041]; NOMO1 (BioGRID) [PMID 36538041]; NOMO2 (BioGRID) [PMID 36538041]; NOMO3 (BioGRID) [PMID 36538041]; NPEPPS (BioGRID) [PMID 36538041].
CLEC16A interacts with NSF (BioGRID) [PMID 36538041]; NSMCE3 (BioGRID) [PMID 36538041]; NSMCE4A (BioGRID) [PMID 36538041]; NSUN5 (BioGRID) [PMID 36538041]; NUBP2 (BioGRID) [PMID 36538041]; NUBPL (BioGRID) [PMID 36538041]; NUP107 (BioGRID) [PMID 36538041]; NUP133 (BioGRID) [PMID 36538041]; NUP155 (BioGRID) [PMID 36538041]; NUP210 (BioGRID) [PMID 36538041]; NUP214 (BioGRID) [PMID 36538041]; NUP62 (BioGRID) [PMID 36538041]; NUP88 (BioGRID) [PMID 36538041]; OBSL1 (BioGRID) [PMID 36538041]; OGT (BioGRID) [PMID 36538041]; OPA1 (BioGRID) [PMID 36538041]; ORC5 (BioGRID) [PMID 36538041]; OSTC (BioGRID) [PMID 36538041]; OTULIN (BioGRID) [PMID 36538041]; OXA1L (BioGRID) [PMID 36538041]; PACSIN2 (BioGRID) [PMID 35271311]; PANK4 (BioGRID) [PMID 36538041]; PARP4 (BioGRID) [PMID 36538041]; PARS2 (BioGRID) [PMID 36538041]; PC (BioGRID) [PMID 36538041].
CLEC16A interacts with PCCB (BioGRID) [PMID 36538041]; PDCD2L (BioGRID) [PMID 36538041]; PDCD6 (BioGRID) [PMID 36538041]; PDIA6 (BioGRID) [PMID 36538041]; PDS5A (BioGRID) [PMID 36538041]; PDXDC1 (BioGRID) [PMID 36538041]; PEX1 (BioGRID) [PMID 36538041]; PFAS (BioGRID) [PMID 36538041]; PFKP (BioGRID) [PMID 36538041]; PI4KA (BioGRID) [PMID 36538041]; PIGK (BioGRID) [PMID 36538041]; PISD (BioGRID) [PMID 36538041]; PJA1 (BioGRID) [PMID 36538041]; PJA2 (BioGRID) [PMID 36538041]; PKN3 (BioGRID) [PMID 36538041]; PLBD2 (BioGRID) [PMID 36538041]; PLOD1 (BioGRID) [PMID 36538041]; PLOD3 (BioGRID) [PMID 36538041]; PMPCA (BioGRID) [PMID 36538041]; PMPCB (BioGRID) [PMID 36538041]; PNN (BioGRID) [PMID 36538041]; PNPLA6 (BioGRID) [PMID 36538041]; POLD1 (BioGRID) [PMID 36538041]; POLD2 (BioGRID) [PMID 36538041]; POLD3 (BioGRID) [PMID 36538041].
CLEC16A interacts with POLE (BioGRID) [PMID 36538041]; POLE4 (BioGRID) [PMID 36538041]; POLR1B (BioGRID) [PMID 36538041]; POLR2B (BioGRID) [PMID 36538041]; POLR2C (BioGRID) [PMID 36538041]; POLR2H (BioGRID) [PMID 36538041]; PPM1F (BioGRID) [PMID 36538041]; PPM1G (BioGRID) [PMID 36538041]; PPP1CA (BioGRID) [PMID 36538041]; PPP1CB (BioGRID) [PMID 36538041]; PPP1CC (BioGRID) [PMID 36538041]; PPP2CA (BioGRID) [PMID 36538041]; PPP2CB (BioGRID) [PMID 36538041]; PPP2R2A (BioGRID) [PMID 36538041]; PPP2R2B (BioGRID) [PMID 36538041]; PPP2R2D (BioGRID) [PMID 36538041]; PPP4R3B (BioGRID) [PMID 36538041]; PPP6R1 (BioGRID) [PMID 36538041]; PPP6R3 (BioGRID) [PMID 36538041]; PRDX3 (BioGRID) [PMID 36538041]; PREB (BioGRID) [PMID 36538041]; PRKD3 (BioGRID) [PMID 36538041]; PRKN (BioGRID) [PMID 35509820]; PRPSAP1 (BioGRID) [PMID 36538041]; PRRC2C (BioGRID) [PMID 36538041].
CLEC16A interacts with PSEN1 (BioGRID) [PMID 36538041]; PSEN2 (BioGRID) [PMID 36538041]; PSMA1 (BioGRID) [PMID 36538041]; PSMA2 (BioGRID) [PMID 36538041]; PSMA3 (BioGRID) [PMID 36538041]; PSMA5 (BioGRID) [PMID 36538041]; PSMB1 (BioGRID) [PMID 36538041]; PSMB3 (BioGRID) [PMID 36538041]; PSMB4 (BioGRID) [PMID 36538041]; PSMB6 (BioGRID) [PMID 36538041]; PSMC6 (BioGRID) [PMID 36538041]; PSMD10 (BioGRID) [PMID 36538041]; PSMD11 (BioGRID) [PMID 36538041]; PSMD13 (BioGRID) [PMID 36538041]; PSMD6 (BioGRID) [PMID 36538041]; PSMD7 (BioGRID) [PMID 36538041]; PSMD9 (BioGRID) [PMID 36538041]; PTPMT1 (BioGRID) [PMID 36538041]; PUM1 (BioGRID) [PMID 36538041]; PYCR1 (BioGRID) [PMID 36538041]; RAB11A (BioGRID) [PMID 34079125]; RAB1B (BioGRID) [PMID 36538041]; RAB21 (BioGRID) [PMID 36538041]; RAB2A (BioGRID) [PMID 36538041]; RAB2B (BioGRID) [PMID 36538041].
CLEC16A interacts with RAB39A (BioGRID) [PMID 36538041]; RAB39B (IntAct/BioGRID) [PMID 28514442, 33961781]; RAB43 (BioGRID) [PMID 33961781]; RAB5C (BioGRID) [PMID 36538041]; RAB7A (BioGRID) [PMID 36538041]; RABGGTB (BioGRID) [PMID 36538041]; RABL3 (BioGRID) [PMID 36538041]; RADX (BioGRID) [PMID 36538041]; RAF1 (BioGRID) [PMID 36538041]; RANBP2 (BioGRID) [PMID 36538041]; RANBP6 (BioGRID) [PMID 36538041]; RAP2C (BioGRID) [PMID 36538041]; RARS2 (BioGRID) [PMID 36538041]; RASSF8 (BioGRID) [PMID 33961781]; RBFOX1 (BioGRID) [PMID 36538041]; RBFOX2 (BioGRID) [PMID 36538041]; RBFOX3 (BioGRID) [PMID 36538041]; RFC3 (BioGRID) [PMID 36538041]; RHBDD2 (BioGRID) [PMID 36538041]; RHOA (BioGRID) [PMID 36538041]; RHOC (BioGRID) [PMID 36538041]; RHOT2 (BioGRID) [PMID 36538041]; RIC8A (BioGRID) [PMID 36538041]; RICTOR (BioGRID) [PMID 36538041]; RIF1 (BioGRID) [PMID 36538041].
CLEC16A interacts with RIMOC1 (BioGRID) [PMID 36538041]; RLIM (BioGRID) [PMID 36538041]; RMDN3 (BioGRID) [PMID 36538041]; RNF41 (IntAct/BioGRID) [PMID 26496610, 33961781, 36538041]; RO60 (BioGRID) [PMID 36538041]; RPAP1 (BioGRID) [PMID 36538041]; RPL5 (BioGRID) [PMID 36538041]; RPS21 (BioGRID) [PMID 36538041]; RPTOR (BioGRID) [PMID 36538041]; RRP12 (BioGRID) [PMID 36538041]; RRP1B (BioGRID) [PMID 36538041]; RSU1 (BioGRID) [PMID 36538041]; SACM1L (BioGRID) [PMID 36538041]; SAMM50 (BioGRID) [PMID 36538041]; SAR1A (BioGRID) [PMID 35844135]; SARS1 (BioGRID) [PMID 36538041]; SARS2 (BioGRID) [PMID 36538041]; SAV1 (BioGRID) [PMID 36538041]; SDF4 (BioGRID) [PMID 36538041]; SEC23IP (BioGRID) [PMID 36538041]; SEC61A1 (BioGRID) [PMID 36538041]; SEC61A2 (BioGRID) [PMID 36538041]; SECISBP2L (BioGRID) [PMID 36538041]; SELENOK (BioGRID) [PMID 36538041]; SETMAR (BioGRID) [PMID 36538041].
CLEC16A interacts with SF3B6 (BioGRID) [PMID 36538041]; SFXN2 (BioGRID) [PMID 36538041]; SHMT2 (BioGRID) [PMID 36538041]; SIPA1L2 (BioGRID) [PMID 36538041]; SKIC2 (BioGRID) [PMID 36538041]; SKIC3 (BioGRID) [PMID 36538041]; SKP1 (BioGRID) [PMID 36538041]; SLC18A2 (BioGRID) [PMID 33961781]; SLC1A3 (BioGRID) [PMID 36538041]; SLC25A12 (BioGRID) [PMID 36538041]; SLC25A15 (BioGRID) [PMID 36538041]; SLC25A19 (BioGRID) [PMID 36538041]; SLC25A22 (BioGRID) [PMID 36538041]; SLC25A25 (BioGRID) [PMID 36538041]; SLC25A4 (BioGRID) [PMID 36538041]; SLC2A1 (BioGRID) [PMID 36538041]; SLC35E1 (BioGRID) [PMID 36538041]; SMARCA1 (BioGRID) [PMID 36538041]; SMARCA5 (BioGRID) [PMID 36538041]; SMG7 (BioGRID) [PMID 36538041]; SNAP47 (BioGRID) [PMID 36538041]; SNRPB (BioGRID) [PMID 36538041]; SNRPN (BioGRID) [PMID 36538041]; SON (BioGRID) [PMID 36538041]; SORT1 (BioGRID) [PMID 36538041].
CLEC16A interacts with SPART (BioGRID) [PMID 36538041]; SPG7 (BioGRID) [PMID 36538041]; SPNS1 (BioGRID) [PMID 36538041]; SPTLC1 (BioGRID) [PMID 36538041]; SPTLC2 (BioGRID) [PMID 36538041]; SRPRB (BioGRID) [PMID 36538041]; SRR (BioGRID) [PMID 36538041]; SSR3 (BioGRID) [PMID 36538041]; STAT1 (BioGRID) [PMID 36538041]; STEEP1 (BioGRID) [PMID 36538041]; STK11IP (BioGRID) [PMID 36538041]; STK24 (BioGRID) [PMID 36538041]; STK25 (BioGRID) [PMID 36538041]; STK26 (BioGRID) [PMID 36538041]; STK3 (BioGRID) [PMID 36538041]; STK4 (BioGRID) [PMID 36538041]; STRAP (BioGRID) [PMID 36538041]; STRN4 (BioGRID) [PMID 36538041]; STUB1 (BioGRID) [PMID 36538041]; SUCLA2 (BioGRID) [PMID 36538041]; SUCLG1 (BioGRID) [PMID 36538041]; SUN2 (BioGRID) [PMID 36538041]; SZT2 (BioGRID) [PMID 36538041]; TAF9 (BioGRID) [PMID 36538041]; TAMM41 (BioGRID) [PMID 36538041].
CLEC16A interacts with TBC1D15 (BioGRID) [PMID 36538041]; TBC1D7 (BioGRID) [PMID 36538041]; TBCD (BioGRID) [PMID 36538041]; TBK1 (BioGRID) [PMID 36538041]; TCF25 (BioGRID) [PMID 36538041]; TELO2 (BioGRID) [PMID 36538041]; TFB1M (BioGRID) [PMID 36538041]; TFB2M (BioGRID) [PMID 36538041]; TFDP1 (BioGRID) [PMID 36538041]; THEM6 (BioGRID) [PMID 36538041]; TIMM17A (BioGRID) [PMID 36538041]; TIMM17B (BioGRID) [PMID 36538041]; TIMM29 (BioGRID) [PMID 36538041]; TIMM44 (BioGRID) [PMID 36538041]; TMEM126A (BioGRID) [PMID 36538041]; TMEM131 (BioGRID) [PMID 36538041]; TMEM165 (BioGRID) [PMID 36538041]; TMEM263 (BioGRID) [PMID 36538041]; TMEM43 (BioGRID) [PMID 36538041]; TMLHE (BioGRID) [PMID 36538041]; TMPO (BioGRID) [PMID 36538041]; TNPO1 (BioGRID) [PMID 36538041]; TOMM5 (BioGRID) [PMID 36538041]; TOR1AIP2 (BioGRID) [PMID 36538041]; TOR2A (BioGRID) [PMID 36538041].
CLEC16A interacts with TRABD (BioGRID) [PMID 36538041]; TRAFD1 (BioGRID) [PMID 36538041]; TRAP1 (BioGRID) [PMID 36538041]; TRIM27 (BioGRID) [PMID 36538041]; TRIP13 (BioGRID) [PMID 36538041]; TRMT112 (BioGRID) [PMID 36538041]; TRMT2A (BioGRID) [PMID 36538041]; TRMT61B (BioGRID) [PMID 36538041]; TSC2 (BioGRID) [PMID 36538041]; TSNAX (BioGRID) [PMID 36538041]; TTC27 (BioGRID) [PMID 36538041]; TTC28 (BioGRID) [PMID 36538041]; TTF2 (BioGRID) [PMID 36538041]; TTI1 (BioGRID) [PMID 36538041]; TTK (BioGRID) [PMID 36538041]; TUBA1C (BioGRID) [PMID 36538041]; TUBA4A (BioGRID) [PMID 36538041]; TUBB3 (BioGRID) [PMID 36538041]; TUBGCP2 (BioGRID) [PMID 36538041]; TUBGCP5 (BioGRID) [PMID 36538041]; TUBGCP6 (BioGRID) [PMID 36538041]; UBAC2 (BioGRID) [PMID 36538041]; UBAP2L (BioGRID) [PMID 36538041]; UBE2M (BioGRID) [PMID 28581483]; UBE3C (BioGRID) [PMID 36538041].
CLEC16A interacts with UCK2 (BioGRID) [PMID 36538041]; UFL1 (BioGRID) [PMID 36538041]; UGGT1 (BioGRID) [PMID 36538041]; UMPS (BioGRID) [PMID 36538041]; UNC45A (BioGRID) [PMID 36538041]; UQCC3 (BioGRID) [PMID 36538041]; UQCC5 (BioGRID) [PMID 36538041]; UQCRFS1 (BioGRID) [PMID 36538041]; UQCRFS1P1 (BioGRID) [PMID 36538041]; USP11 (BioGRID) [PMID 36538041]; USP30 (BioGRID) [PMID 36538041]; USP54 (BioGRID) [PMID 36538041]; UTP3 (BioGRID) [PMID 36538041]; VAPB (BioGRID) [PMID 36538041]; VAT1 (BioGRID) [PMID 36538041]; VDAC3 (BioGRID) [PMID 36538041]; VIRMA (BioGRID) [PMID 29507755]; VPS13A (BioGRID) [PMID 36538041]; VPS13D (BioGRID) [PMID 36538041]; VPS26B (BioGRID) [PMID 36538041]; VPS35 (BioGRID) [PMID 36538041]; VPS4A (BioGRID) [PMID 36538041]; VPS51 (BioGRID) [PMID 36538041]; VPS52 (BioGRID) [PMID 36538041]; VPS53 (BioGRID) [PMID 36538041].
CLEC16A interacts with VTN (BioGRID) [PMID 36538041]; VWA8 (BioGRID) [PMID 36538041]; WDR11 (BioGRID) [PMID 36538041]; WDR18 (BioGRID) [PMID 36538041]; WDR41 (BioGRID) [PMID 36538041]; WDR59 (BioGRID) [PMID 36538041]; WDR62 (BioGRID) [PMID 36538041]; WDR75 (BioGRID) [PMID 36538041]; WDR77 (BioGRID) [PMID 36538041]; WRAP73 (IntAct/BioGRID) [PMID 26186194, 28514442, 33961781]; WRNIP1 (BioGRID) [PMID 36538041]; XPOT (BioGRID) [PMID 36538041]; XRCC3 (BioGRID) [PMID 36538041]; XRCC6 (BioGRID) [PMID 36538041]; YIPF5 (BioGRID) [PMID 36538041]; YWHAH (BioGRID) [PMID 36538041]; ZC3HAV1 (BioGRID) [PMID 36538041]; ZCCHC10 (BioGRID) [PMID 36538041]; ZFP36L2 (BioGRID) [PMID 36538041]; ZNG1A (BioGRID) [PMID 36538041]; ZNG1B (BioGRID) [PMID 36538041]; ZNG1C (BioGRID) [PMID 36538041]; ZNG1E (BioGRID) [PMID 36538041]; ZNG1F (BioGRID) [PMID 36538041].